# ZNF248 (zinc finger protein 248)

Organism: Homo sapiens
Source: ChEA3 tissue library, prostate
Content: genes co-expressed with the factor in samples of this tissue

Co-expressed genes (300):
MSMP, MANSC4, PODXL, RP11-272G22.2, STRA6, DKK1, DRAXINP1, ZNF251, GALNT6, MUC5B, PXDN, DCAF4, MARK2P11, PAEP, CCDC9B, STX1A, UNC13D, LOXL1, PLAU, KRT75, KRT85, LLNLR-271C9.1, ZSWIM8, APOBEC3G, CAPS,
INAVA, BHLHE41, PSEN1, DCAF5, FER1L4, SIPA1L1, COL6A1, RGP1, MICALL2, ADAM19, GBA2, KRT86, ATG14, ROS1, NFE2L3, RP11-281P11.1, COL6A2, ANOS1, CTB-60B18.15, COL13A1, STOML3, ANO1, OPN3, ZFYVE1, OSBPL7,
SRSF5, MSANTD2, LPIN3, CAMK2G, SEC24C, OPRL1, RP4-742C19.12, HOXB5, STAT2, CCNY, ADAMTS14, FAM9A, DPF3, KRT79, APOBEC3C, SMURF2, VSTM5, MYH16, HOXB3, RBM25, SULF2, CDK5RAP3, SLC26A6, FZD8, PDGFB,
FIBCD1, PTK2, NRP1, SEMA3F, HEPHL1, TRIM9, SLC35F2, GPR173, RP11-203F10.1, NDUFA5P12, EXD2, ALOX5AP, CNTNAP3B, KRT81, INHBB, OSCAR, NOX5, ATG16L1, MAMLD1, TNNT1, HERC2P3, BCAR3, GDPD5, KRT87P, SDR42E1P4,
STK36, VCL, PRR5L, TMSB4X, SIRPD, CTB-47B8.5, GUCY1B2, AGAP6, RPS23P3, CHML, RPE65, POLR3A, MYL4, PPARG, ERGIC2, ABLIM3, EFNB3, BTF3P4, CTHRC1, NUAK1, FNTB, ZNF266, FAM149B1, SPTSSB, RECQL5,
ENGASE, FUT8, SEMA3A, CUEDC1, CREM, ENDOV, GGA3, ROBO4, KISS1, SCG5, CGB8, MAN1A1, UBE2G2, IL1RAPL2, GPR39, SMOC1, MROH3P, RP11-159J3.1, VTI1B, POFUT4, TNC, SLC20A1, KYNUP1, PIGC, ZNF496,
ABCC3, RP11-240B13.2, PLEKHG5, CTSC, C5orf46, FGFR1OP2, ZFYVE26, HDAC7, ACSF2, PKIA, TYK2, NPEPL1, DENND2A, SFXN3, ATP5F1AP8, COL4A5, HOXB6, CTD-2509G16.3, AC060834.2, TMEM74B, MMP23A, PCDHA12, RBM6, B3GALNT1, CALB1,
GSDMD, ASAP1, APP, RGL3, AP1G2, SPRY4, NRBF2, RP11-545J16.1, CLTRN, SEMA7A, KAT6B, WWC3, FGD1, NBPF15, KCNMA1, RP11-44N17.1, C10orf55, UBE2Z, RP11-564P9.1, SAR1A, NUMB, ACTN1, PDE1C, ZBTB1, NYNRIN,
CCNL2, DCBLD2, RP11-488L18.4, NES, CLCN4, ZNF692, EVA1A, NPEPPS, RHPN1, CNTNAP3, TSPYL5, NFATC4, HLA-DRB8, PAX6, AKAP12, ADGRE5, SLC28A1, P4HA1, GLI3, KLK6, MAGEC3, PPP3CB, SYT16, LGALS3BP, MSL3,
ADAMTS20, KRT8P26, ZNF7, KTN1, MMP9, COL5A3, KLHL42, ARHGAP27, ZNF558, IL15, MYEOV, FRMD6, TMEM255B, SDR42E1P3, LAMB2, SH2D3A, C2CD2, TOP6BL, RP11-100G15.7, ITGA3, CREBZF, ITGBL1, KCNN4, CALM1, SDCCAG8,
POU1F1, TSPAN6, PGS1, TGFB2, SH3BP5L, DDX5, SCN8A, RNF207, NDST2, ANKZF1, SLCO1B3, ADO, EPOR, COL4A2, SLC4A3, CPSF1, FSTL1, WNT7A, TLE2, CLMP, NHLRC3, ZNF204P, PLEKHG3, LRRC14, WASH2P,
ITGB3, CA9, PSMC6, NOG, ARFGAP1, RPS4XP7, HERC2P2, TRAF5, PTX3, GPRC5C, SLC39A11, HMGA2, PI3, GPC4, HMGB3P7, EYA4, CSTF2T, PILRB, SIRPB3P, AADAC, ATP5F1AP1, PLEKHH2, DNAAF3, RHBDF2, RP13-128O4.3
